Guide to Pharmacology Chemical Ligands of Receptors
Organism: Homo sapiens
Source: Harmonizome
Chemical ligand-receptor interactions curated by experts

NNC 11-1585: CHRM1, CHRM2, CHRM3, CHRM4, CHRM5
PRL-2915: SSTR2, SSTR3, SSTR4, SSTR5
pirlindole: MAOA
tamatinib: SYK
dizocilpine: GRIN2A, GRIN2B, GRIN2C, GRIN2D, KCNJ6
  An organic tricyclic compound that has formula C16H15N. (Chemical Entities of Biological Interest Ontology, CHEBI_34725)
fenobam: GRM5
T22: CXCR4
dequalinium: KCNN1, KCNN2, KCNN3
L-152 804: NPY5R
PRL-2970: SSTR2, SSTR3, SSTR5
ropinirole: DRD2, DRD3
  An indolone that has formula C16H24N2O. (Chemical Entities of Biological Interest Ontology, CHEBI_8888)
T-0509: ADRB1
S36539: MCHR1
NNC 11-1314: CHRM1, CHRM2, CHRM3, CHRM4, CHRM5
etoricoxib: PTGS2
oxotremorine: CHRM1, CHRM2, CHRM3, CHRM4
  A N-alkylpyrrolidine that has formula C12H18N2O. (Chemical Entities of Biological Interest Ontology, CHEBI_7851)
CH 275: SSTR1
ARC-239: ADRA2A, ADRA2B, ADRA2C
compound 4a: LSS
SC46275: PTGER3
T0901317: NR1H2, NR1H3
xamoterol: ADRB1
RS 116 1148: HTR4
chembridge-5861528: TRPA1
KT 5720: CHRM1, CHRM4
piracetam: GRIA1, GRIA2, GRIA3, GRIA4
zaprinast: GPR35, PDE5A, PDE9A
levomilnacipran: SLC6A2, SLC6A3, SLC6A4
oxotremorine-M: CHRM1, CHRM2, CHRM3, CHRM4
  A quaternary ammonium ion that has formula C11H19N2O. (Chemical Entities of Biological Interest Ontology, CHEBI_38322)
BC-264: CCKBR
